negative regulation of fat cell differentiation (GO:0045599)
Mus musculus, miEAA, GO Annotations mature

microRNAs (4):
- mmu-miR-103-3p
- mmu-miR-107-3p
- mmu-miR-195a-5p
- mmu-miR-483-3p
